# ZNF32 (zinc finger protein 32)

Organism: Homo sapiens
Source: ChEA3 tissue library, breast
Content: genes co-expressed with the factor in samples of this tissue

Co-expressed genes (300):
PFDN5 ZNF239 IFT43 SURF1 TMEM141 SMIM19 TSTD1 ATP5MC2 COA3 TMEM9 PIERCE1 HINT2 DDAH2 SNAPIN RPS27 PEBP1 COPZ1 AGR3 YIPF1 LTAP1 NDUFB11 ZG16B RABEP1 SSR2 COMMD3
TMEM106C MAGED2 TAF11 DGCR6L CLPSL2 CREB3L4 ICA1 ARPC3 ZNF691 LAMTOR2 HCFC1R1 PIGC PAFAH1B3 CRABP2 EDF1 RPL39 KRTCAP2 HSD17B10 NUDT12 HMGB3P22 PMVK TRIM60P18 ATRAID KLHDC9 PSME2
SRP9 DRC10 HAX1 RPS18 MRPL43 MAGEF1 ATP5ME ZNF140 TMEM125 ATP6V1G1 UCK1 NDUFA13 ACOT4 KLHDC2 BSCL2 CH507-9B2.3 RP11-468E2.1 VPS45 AP003419.11 GPR160 SIAH2 STOX1 OXLD1 TTC39A BOD1
KLHL12 PCBD1 STYXL1 EIF4EBP3 WDR83OS DYNLRB2 TMEM205 ENSA BLVRA PAXX ZNF287 APH1A RPL30 MTERF2 RSAD1 GABARAP DBNDD2 GLE1 TMEM254 RPS4Y1 CUEDC2 FAM120AOS DNAL4 TSPAN13 LRRC23
NACA ATP6V0E2 AGR2 EOLA1 MRFAP1L1 SMIM22 TRAPPC6A TMEM270 FKBPL VMA22 ACOT1 ANAPC13 ZNF664 UXT DNALI1 BOLA1 NUPR2 TMEM219 ARL3 CHMP2A RPL32 PSMG2 COX6B1 ZNF263 CTPS2
ZNF84 RPS20 AL513523.1 AL513523.2 LAMTOR4 MCCC2 SELENOH MRPL55 ARFIP2 MACIR H2AJ NME4 TXLNGY VAMP8 CIMAP3 PAIP1 ARL6IP4 GTF3A POLR2H DNAJC4 FOXA1 HMGN2 MRPS16 TCEAL1 ERH
STRA13 EOLA2 ZFP62 SSR4 CFAP144 RPL7A KRT19 ERP29 TDRD5 TMEM128 RPS3A SLC39A11 AKR1A1 MCEE COX6A1 PPOX VTI1B COG4 BRF2 STK16 DCXR ZNF138 ERI2 ZSCAN9 NME3
KCTD3 SERTAD3 ARL1 SLC25A14 PTPA MYB BRK1 ETNK2 PSMG3 HLTF PYGO2 NDUFB4 FLYWCH2 XBP1 RTRAF PDZK1 TIMM23 MTARC2 NDUFB10 MTX1 LYSET PARL TAF7 ASB13 GGCT
SEC11C STX5 UFC1 GPBP1 TIMM17B ERGIC3 SPR VPS52 NT5CP2 IFT46 COPRS PPP1R11 IQCK POLI DNAJC19 PSMD4 STC2 SLC66A3 TARBP2 TCEA3 ZNF251 SRSF9 GON7 PYCARD PRR13
AP1M2 TAF9B DDX3Y C11orf52 PRADC1 TMEM183A MAGEH1 FLOT1 TMEM101 TIMM9 HOXC10 MTIF3 IFTAP RPL41 RPL12 AIP WBP1 ACOT2 MYEF2 PMF1 METTL18 SERF2 ZSCAN21 MRPL9 RNF13
NRSN2 BLOC1S1 COPS9 RAB24 POLR1H CEMP1 ZNF821 PAGR1 COX7C METTL26 AC007325.4 CYP2R1 RPS7 SLC25A38 KLHDC3 KAZALD1 PDIK1L MGME1 TMEM230 EPCAM MDP1 SLC35A1 S100A13 THNSL2 COMMD7
NSUN7 PSME1 SLC35B1 ZNF174 DHRS13 MRPS35 RPS23 BSPRY HMGN1 LINC02572 TCEAL3 RPL24 NAT1 NDUFB7 WHR1 SETD3 PPP1CA ARF5 SLC39A9 STARD10 PCMTD2 ATP5PO TCTN3 DLG3 RPL29
